# hsa-miR-148a

Organism: Mus musculus
Source: miRecords validated targets

Validated targets (1):
- Rps6ka5 (ribosomal protein S6 kinase A5): PMID 20406806
